Organism: Homo sapiens
Source: miEAA, miRPathDB GO Molecular function mature

microRNAs (1):
hsa-miR-218-5p

microRNA set: armadillo repeat domain binding
